endocrine system disease
Homo sapiens, Harmonizome dataset DISEASES Experimental Gene-Disease Association Evidence Scores

A disease of anatomical entity that is located_in endocrine glands which secretes a type of hormone directly into the bloodstream to regulate the body. (Human Disease Ontology, DOID_28)

Set type: disease
Association: gene-disease associations by integrating evidence from experimental studies
Measurement: genetic association by data aggregation from genome-wide association and other genetic association studies

Genes (39):
MICA, HLA-DPB1, GPR174, TSHR, MORC4, HLA-A, FOXE1, SLAMF6, MICOS10, HLA-J, TRBC1, CAPZB, CHRNA9, MUC21, ABCF1, FCRL3, FAM227B, FGF7, RSBN1, SH2B3, ITPR3, ABO, RNASET2, VAV3, TG,
C6orf15, PWWP3B, MTPAP, BACH2, PDE8B, ZBTB10, SACS, INSR, SAMD12, ZNF804B, ASIC2, CTLA4, C1QTNF6, MTF1
